Organism: Homo sapiens
Source: Probes & Drugs

Targets (4):
- ERN1 (endoplasmic reticulum to nucleus signaling 1): biochemical pActivity 5.43
- TLR1 (toll like receptor 1): cellular pActivity 4.62
- TLR2 (toll like receptor 2): cellular pActivity 4.62
- TLR6 (toll like receptor 6): cellular pActivity 4.43

Compound: NC-005
